Relations of Homo sapiens RHPN1-AS1 in MSigDB transcription factor motif sets, through Pathway Commons

RHPN1-AS1 has its expression controlled by NRF1.